Organism: Drosophila melanogaster
Source: FlyEnrichr library GO Biological Process GeneRIF Predicted zscore
Set type: genes predicted for the term from their co-expression with genes already linked to it

Genes (43):
bin3 Chd1 cnk Csk CTCF Dcr-1 disp dx E(bx) east enok fs(1)h Ge-1 Girdin H hang hop Kat60 Khc mei-41 mld mop msk msps Nup153
Nup358 pds5 Polr2A POSH RhoGEF2 rictor rno rod Rok Scm slpr Sos srl ssp2 Sym wge woc wts

Gene list: phosphatidylinositol phosphorylation (GO:0046854)
